Organism: Homo sapiens
Source: ChEA3 tissue library, osteoblast
Content: genes co-expressed with the factor in samples of this tissue

Co-expressed genes (300):
AC009474.1, AQP12B, NDP, AC105443.2, AC113618.2, AC134915.1, BMI1P1, CABP2, CH17-223I5.1, CT45A2, CT45A8, CTD-2343P13.1, ELL2P2, IGKV2-18, KRT8P30, KRTAP9-2, OBP2B, OR10AK1P, OR2B4P, OR2G1P, OR3A4P, OR4K16P, OR7G2, OR9G3P, PHOX2B,
POLR2LP1, RP11-183E24.1, RP11-19N8.6, RP11-419L9.1, RP11-5A11.1, RP11-75N20.2, RP4-800O15.3, RP6-29D12.2, SETP15, SPATA16, TRIM51EP, UBQLN1P1, ZNF70P1, ABC7-481722F1.1, AC004006.2, AC005626.3, AC007568.1, AC010518.3, AC011233.2, AC011515.2, AC012497.2, AC068831.12, AC073143.1, AC092646.1, AC093698.4,
AC103563.7, AC104843.4, AC114755.2, AC130464.1, AC144838.3, ACTR3BP3, ADAM6, AF003529.2, AF238378.7, AGGF1P7, AL133247.3, AL591704.9, AP000350.7, AP000351.4, AP000563.2, AP000641.1, AP000648.6, APOBEC1, ARL2BPP7, ATP5MC1P1, BIRC8, BNIP3P31, BTF3P15, C1QBPP1, C1QL1P1,
CARTPT, CATSPER4, CCT4P1, CEACAM4, CEACAMP3, CH17-118O6.4, CLEC6A, CLRN2, CMB9-14B22.1, CNOT7P2, CTA-150C2.20, CTB-23I7.2, CTB-31C7.3, CTBP2P1, CTC-360J11.6, CTC-447K7.1, CTC-499B15.1, CTD-2014N11.2, CTD-2017D15.1, CTD-2151A2.3, CTD-2267G17.2, CTD-2355J17.2, CTHRC1P1, CUL4AP1, CYCSP44,
CYP2AC1P, CYP4F10P, DEFA4, DEFB121, EIF5P2, ELK2AP, EXOGP1, FABP3P2, FAM166AP7, FCF1P6, FGF3, FGFR3P5, FOXR2, FTH1P14, FXYD6P2, GAPDHP26, GEMIN8P2, GHC-1077H7.2, GP9, MAS1LP2, GS1-164F24.1, GS1-388B5.6, GS1-466O4.2, GU182343.1, GU182353.1,
HIGD1AP10, HIGD1AP15, HINT2P1, H2BC1, H2BC2P, HMGB1P15, HMGB1P32, HMGB3P19, HMGN2P21, HNRNPMP2, HOMER2P2, HSPA8P17, HSPE1P24, IFNL2, IGHEP1, IGHV1-24, IGHV3-13, IGHV3-20, IGHV3-33-2, IGHV3-36, IGHV3-53, IGHV3-71, IGHV4-4, IGHV4-61, IGHV7-27,
IGHVII-1-1, IGHVII-33-1, IGHVII-44-2, IGHVII-60-1, IGHVIII-2-1, IGHVIII-25-1, IGHVIII-67-3, IGKV1D-16, IGKV1D-32, IGKV1OR2-118, IGKV2-19, IGKV2-30, IGKV2-38, IGKV2D-29, IGKV2OR2-2, IGKV2OR2-7, IGKV2OR2-7D, IGKV2OR2-8, IGKV3-31, IGKV3D-11, IGKV3D-25, IGKV3OR2-5, IGKV5-2, IGKV6D-41, IGLJ5,
IGLV1-40, IGLV3-13, IGLV3-24, IGLV3-30, IGLV3-31, IGLV7-35, IGLV7-43, JKAMPP1, KB-1247B1.1, KB-288A10.17, KRT128P, KRTAP10-13P, KRTAP21-3, KRTAP24-1, KRTAP3-4P, KRTAP5-14P, KSR1P1, LARP7P4, LCE1A, LIPT1P1, LL0XNC01-177E8.2, LL22NC03-23C6.15, LL22NC03-48A11.14, LSM6P2, LYPLA1P1,
MAGEB16, MAGEB5, MAS1L, MED15P3, MED28P8, MTCO1P17, MTCO2P29, MTCO2P5, MTND2P23, MTND3P9, NEFMP1, NIP7P1, NIPA2P2, NPBWR2, NUP58P1, OR10D4P, OR10H4, OR10S1, OR11K2P, OR12D1, OR13C8, OR1D5, OR1S1, OR2H1, OR2H5P,
OR2L8, OR4A46P, OR4C9P, OR4E2, OR51A9P, OR51F3P, OR52N5, OR5AN1, OR5AR1, OR5G4P, OR5M14P, OR5T2, OR6C3, OR6C6, OR6C68, OR6C71P, OR6K2, OR6M3P, OR6P1, OR7E10P, OR7E140P, OR8C1P, OR8H1, OR8I4P, OR9G2P,
OR9I1, OR9K1P, OR9R1P, PABPC1L2B, PCNAP4, PEBP1P3, PGLYRP3, PIGCP2, PRAMEF32P, PRAMEF5, PRM2, PSMB7P1, PTCD2P1, PYY3, RAB28P2, RAC1P7, RAET1M, RBM43P1, RD3L, RNASE12, RP1-106C24.1, RP1-127L4.10, RP1-13D10.5, RP1-154J13.3, RP1-203C2.4,
RP1-20I3.3, RP1-215K18.4, RP1-232L24.5, RP1-253B10.2, RP1-276J11.3, RP1-298M8.1, RP1-85D24.2, RP11-101E19.8, RP11-1109M24.15, RP11-1118M6.2, RP11-1137G4.4, RP11-118M12.2, RP11-124D2.1, RP11-1267H10.3, RP11-1315F8.2, RP11-1325J9.1, RP11-133L14.2, RP11-137P24.5, RP11-143N13.3, RP11-146P2.1, RP11-159H10.4, RP11-167P23.4, RP11-168J5.2, RP11-169E6.3, RP11-170L9.1

Transcription factor: ZNF366 (zinc finger protein 366)
